Disease: autosomal recessive nonsyndromic deafness 122
Species: Xenopus tropicalis
Database: Alliance of Genome Resources disease annotations
Description: An autosomal recessive nonsyndromic deafness characterized by postnatal onset of sensorineural hearing loss, affecting high frequencies first and progressing to deficits in all frequencies, that results in deafness by the second or third decade and has material basis in compound heterozygous mutation in the TMTC4 gene on chromosome 13q32.
Identifier: DOID:0070669
Synonyms: DEAFNESS, AUTOSOMAL RECESSIVE 122; DFNB122; HEARING LOSS, AUTOSOMAL RECESSIVE 122
Parent terms: is a autosomal recessive nonsyndromic deafness
Evidence codes: IEA electronic annotation

Associated genes (1):
- tmtc4 (transmembrane and tetratricopeptide repeat containing 4): implicated via orthology, IEA based on TMTC4 (Hsa), Tmtc4 (Mmu)
